Organism: Homo sapiens
Source: Harmonizome dataset GO Biological Process Annotations 2023
Set type: biological process
Association: gene-biological process associations from curated gene annotations
Measurement: association by literature curation

Genes (16):
GRAMD1B, RORC, INSIG1, LRP6, CES1, OSBPL7, GRAMD1C, GPLD1, SMO, GRAMD1A, RORA, CYP7A1, MYL1, DYNAP, PTCH1, INSIG2

Gene list: cellular response to sterol
Any process that results in a change in state or activity of a cell (in terms of movement, secretion, enzyme production, gene expression, etc.) as a result of a sterol stimulus. (Gene Ontology, GO_0036315)
Link: http://amigo.geneontology.org/amigo/term/GO_0036315
